Organism: Caenorhabditis elegans
Source: TF2DNA, genes with a predicted binding site upstream (part 1 of 4)

Predicted targets (11684):
21ur-10032, 21ur-10109, 21ur-10290, 21ur-11407, 21ur-11429, 21ur-11728, 21ur-12313, 21ur-12337, 21ur-12634, 21ur-13395, 21ur-13999, 21ur-14652, 21ur-14670, 21ur-14916, 21ur-14945, 21ur-15319, 21ur-15405, 21ur-15540, 21ur-15639, 21ur-181, 2RSSE.2, 6R55.2, aagr-1, aagr-2, aaim-1,
aakb-2, aakg-1, aakg-2, aakg-4, aakg-5, aat-4, aat-6, aat-7, aat-8, aat-9, abce-1, abcf-1, abf-2, abf-3, abf-4, abf-5, abf-6, abhd-11.2, abhd-3.1, abhd-5.1, abl-1, abt-2, abt-4, abt-5, abt-6,
abtm-1, abts-1, abts-2, abts-3, abts-4, abu-10, abu-11, abu-12, abu-13, abu-2, abu-5, abu-6, abu-7, abu-9, AC3.12, AC3.5, AC7.3, AC8.10, AC8.11, AC8.3, AC8.4, acaa-2, acbp-1, acbp-4, acbp-6,
acbp-7, acbp-8, acc-1, acc-2, acc-4, acd-2, acd-4, acdh-1, acdh-2, acdh-5, acdh-6, acdh-7, acdh-8, ace-1, acin-1, acl-1, acl-11, acl-12, acl-13, acl-14, acl-2, acl-5, acl-7, acl-9, acly-1,
aco-2, acox-1.3, acox-1.4, acox-1.5, acox-3, acp-1, acp-3, acp-4, acp-5, acp-6, acp-7, acr-10, acr-11, acr-15, acr-17, acr-18, acr-2, acr-21, acr-23, acr-24, acr-25, acr-5, acr-6, acr-9, acs-1,
acs-10, acs-11, acs-13, acs-14, acs-16, acs-18, acs-19, acs-20, acs-22, acs-24, acs-25, acs-3, acs-4, acs-5, acs-6, acs-7, acsd-1, act-1, act-2, act-3, act-5, actl-1, acy-4, adah-1, adal-1,
adbp-2, adm-2, adm-4, adpr-1, adsl-1, adt-3, aex-2, aex-3, aex-5, aexr-1, aexr-2, afd-1, aff-1, affl-2, afmd-2, agef-1, agns-1, agr-1, ags-3, agt-1, agt-2, AH6.17, AH6.3, AH9.6, ahcy-1,
aho-3, ahr-1, aipl-1, aipr-1, ajm-1, aka-1, akap-17A, akir-1, akt-2, alg-1, alg-2, alg-3, alg-4, algn-1, algn-10, algn-11, algn-12, algn-13, algn-14, algn-2, algn-3, algn-5, algn-6, algn-9, alh-10,
alh-12, alh-13, alh-2, alh-3, alh-5, alh-6, alh-9, alkb-7, allo-1, alr-1, alx-1, aly-1, aly-3, ama-1, aman-1, aman-2, aman-3, amdh-1, amn-1, amph-1, amt-1, amt-2, amt-3, amx-1, amx-2,
anc-1, angl-1, ani-1, ani-2, ani-3, anmt-3, anoh-2, anp-1, anr-11, ant-1.1, ant-1.4, aos-1, apa-2, apb-1, apc-1, apc-10, apc-17, apd-3, ape-1, apg-1, aph-1, aph-2, apm-1, apm-3, apn-1,
app-1, aps-1, aps-2, aps-3, apy-1, aqp-1, aqp-12, aqp-7, aqp-8, aqp-9, arc-1, arch-1, arcp-1, ard-1, arf-1, arf-5, arg-1, argk-1, arl-1, arl-13, arl-5, arl-6, arl-8, arp-1, arp-11,
arp-6, arrd-12, arrd-15, arrd-16, arrd-19, arrd-2, arrd-21, arrd-24, arrd-25, arrd-27, arrd-4, arrd-5, arrd-6, arrd-8, arrd-9, arx-1, arx-5, arx-6, asah-1, asah-2, asb-1, asb-2, ascc-1, asg-1, asg-2,
asic-1, asic-2, asm-3, asna-1, asna-2, asns-2, asp-12, asp-13, asp-17, asp-18, asp-2, asp-3, asp-6, aspm-1, atad-3, atat-2, ate-1, atf-7, atf-8, atg-10, atg-13, atg-16.2, atg-18, atg-2, atg-3,
atg-4.1, atg-9, atgp-1, atgp-2, ath-1, athp-2, atic-1, atl-1, atm-1, atp-1, atp-2, atp-3, atp-5, atrn-1, attf-2, attf-3, attf-4, attf-6, atz-1, ave-1, avr-15, axl-1, B0001.2, B0001.4, B0001.5,
B0001.8, B0019.2, B0024.18, B0024.4, B0025.4, B0025.5, B0034.5, B0034.7, B0035.13, B0041.1, B0041.8, B0198.2, B0205.1, B0205.10, B0205.14, B0205.5, B0207.10, B0207.11, B0207.2, B0207.5, B0207.9, B0212.3, B0212.6, B0218.5, B0222.10,
B0222.11, B0228.6, B0228.7, B0228.8, B0228.9, B0238.13, B0238.15, B0244.10, B0244.15, B0244.4, B0244.6, B0244.7, B0244.9, B0250.7, B0252.3, B0252.5, B0261.6, B0261.8, B0272.3, B0272.4, B0273.115, B0280.2, B0280.9, B0281.3, B0285.3,
B0286.1, B0294.3, B0302.2, B0303.14, B0303.16, B0304.2, B0304.4, B0310.3, B0334.10, B0334.13, B0334.20, B0336.12, B0348.2, B0353.1, B0361.3, B0361.4, B0361.9, B0365.9, B0379.1, B0379.7, B0391.14, B0391.3, B0393.4, B0393.8, B0395.3,
B0403.3, B0403.5, B0403.6, B0410.3, B0416.10, B0416.3, B0416.4, B0416.7, B0432.11, B0432.6, B0454.26, B0454.5, B0454.6, B0454.8, B0457.2, B0457.4, B0457.6, B0478.3, B0491.6, B0495.5, B0495.9, B0496.6, B0507.1, B0507.15, B0507.3,
B0507.4, B0507.5, B0507.6, B0507.7, B0507.9, B0511.11, B0511.12, B0511.2, B0511.6, B0513.4, B0524.3, B0524.6, B0554.4, B0554.5, B0554.7, B0563.1, B0563.10, B0563.18, B0563.6, B0563.7, B0563.8, B0564.2, baf-1, bah-2, BAH-4,
bar-1, bas-1, basl-1, bath-15, bath-2, bath-20, bath-23, bath-24, bath-26, bath-27, bath-28, bath-3, bath-30, bath-31, bath-33, bath-36, bath-37, bath-38, bath-42, bath-44, bath-45, bath-47, bath-7, baz-2, bbln-1,
bbs-4, bbs-5, bbs-8, bca-1, bca-2, bcas-2, bcc-1, bckd-1B, bcl-11, bcmo-1, bcs-1, BE10.1, BE10.4, bec-1, bed-1, ben-1, best-1, best-14, best-16, best-17, best-19, best-20, best-21, best-22, best-23,
best-26, best-3, best-4, best-9, bet-1, bet-2, bgal-1, bgal-2, bgnt-1.1, bgnt-1.2, bgnt-1.3, bgnt-1.4, bgnt-1.6, bgnt-1.8, bicd-1, bigr-1, bkip-1, bli-3, bli-5, bli-6, blmp-1, blos-1, blos-2, blos-4, blos-7,
blos-9, bltp-3B, bmy-1, bnc-1, bop-1, bpl-1, brc-1, brd-1, bre-1, bre-2, brf-1, bro-1, btb-1, btb-10, btb-11, btb-12, btb-13, btb-14, btb-15, btb-16, btb-18, btb-19, btb-21, btb-4, btb-5,
btbd-10, bug-1, bus-1, bus-12, bus-18, bus-19, bus-2, bus-28, bus-8, byn-1, C01A2.1, C01A2.2, C01A2.4, C01A2.9, C01B10.11, C01B10.7, C01B10.9, C01B4.6, C01B4.7, C01B4.8, C01B7.3, C01B7.5, C01C4.2, C01C4.3, C01F1.5,
C01G12.16, C01G12.3, C01G12.9, C01G5.3, C01G5.5, C01G6.2, C02B10.4, C02B8.3, C02B8.6, C02D5.4, C02E7.6, C02E7.7, C02E7.8, C02F12.5, C02F12.8, C02F4.4, C02F4.5, C02F5.12, C02F5.13, C02F5.3, C02F5.5, C02G6.3, C02H6.3, C03A3.1, C03A3.2,
C03A3.3, C03B1.1, C03B1.10, C03B1.13, C03B1.3, C03B1.4, C03B1.5, C03C10.7, C03C10.9, C03C11.1, C03D6.1, C03E10.1, C03E10.3, C03F11.4, C03G5.14, C03G6.6, C03H5.5, C03H5.6, C03H5.7, C03H5.9, C04A11.1, C04A2.15, C04B4.6, C04C3.6, C04E12.10,
C04E12.2, C04E12.4, C04E12.6, C04E6.4, C04E6.7, C04E7.1, C04E7.3, C04E7.5, C04F12.12, C04F12.16, C04F12.6, C04F12.8, C04F5.2, C04F5.9, C04F6.7, C04G2.5, C04G6.13, C04G6.2, C04G6.6, C04H4.1, C04H5.1, C04H5.7, C05A2.4, C05A9.2, C05B5.1,
C05B5.2, C05B5.4, C05B5.5, C05C10.2, C05C10.3, C05C12.1, C05C12.4, C05C12.5, C05C12.6, C05C8.1, C05C8.5, C05C8.7, C05C9.1, C05C9.2, C05C9.3, C05D10.4, C05D11.1, C05D11.13, C05D11.5, C05D12.2, C05D12.3, C05D12.4, C05D12.5, C05D12.7, C05E11.3,
C05E11.6, C05E4.15, C05E4.7, C05G5.1, C06A1.3, C06A1.6, C06A1.7, C06A12.3, C06A5.3, C06A5.8, C06A6.7, C06A8.6, C06B3.6, C06B8.11, C06B8.2, C06B8.3, C06B8.7, C06C3.10, C06C3.12, C06C3.4, C06C3.9, C06C6.6, C06C6.7, C06C6.8, C06C6.9,
C06E1.1, C06E1.11, C06E1.7, C06E2.1, C06E2.2, C06E4.2, C06E4.3, C06E7.2, C06E7.88, C06E8.5, C06G1.1, C06G3.4, C06G4.4, C06H2.7, C06H5.11, C06H5.12, C06H5.14, C07A4.3, C07A9.13, C07A9.5, C07A9.9, C07B5.2, C07C7.1, C07D10.5, C07D10.6,
C07D8.5, C07F11.2, C07G1.6, C07G3.10, C07G3.8, C07H4.1, C07H6.2, C07H6.9, C08A9.10, C08A9.3, C08B11.9, C08B6.11, C08B6.2, C08B6.6, C08B6.8, C08E3.14, C08E8.1, C08E8.11, C08E8.4, C08F11.1, C08F11.12, C08F11.17, C08F11.2, C08F8.15, C08F8.2,
C08G5.1, C08G5.7, C08G9.1, C08G9.2, C08H9.15, C09B7.2, C09B8.3, C09B8.4, C09B8.8, C09B9.7, C09B9.85, C09D4.3, C09D4.4, C09D4.9, C09E7.10, C09E7.8, C09E8.1, C09F12.2, C09F12.3, C09F5.3, C09F9.2, C09G1.2, C09G1.3, C09G4.4, C09G5.13,
C09G5.7, C09G9.5, C09H10.5, C09H5.1, C09H5.7, C10A4.1, C10A4.10, C10A4.13, C10A4.2, C10A4.3, C10A4.7, C10B5.1, C10C5.5, C10C6.13, C10E2.2, C10E2.4, C10E2.5, C10F3.7, C10G11.6, C10G11.8, C10G8.2, C10G8.3, C10G8.4, C10H11.7, C11D2.3,
C11E4.6, C11E4.8, C11G10.1, C11G10.2, C11G6.2, C11H1.5, C11H1.7, C11H1.8, C12D12.1, C12D12.4, C12D5.10, C12D5.4, C12D5.9, C12D8.21, C12D8.9, C13A10.1, C13A2.10, C13A2.11, C13A2.12, C13A2.2, C13A2.3, C13A2.4, C13A2.9, C13B9.2, C13C4.6,
C13F10.5, C13G3.1, C13G5.2, C14A11.2, C14A11.6, C14A4.12, C14A4.13, C14A4.8, C14A6.13, C14A6.3, C14A6.6, C14A6.7, C14B1.2, C14B1.3, C14B4.2, C14B9.10, C14B9.3, C14C10.1, C14C11.2, C14C11.4, C14C11.7, C14C6.12, C14C6.2, C14C6.3, C14C6.5,
C14C6.7, C14E2.1, C14E2.3, C14E2.4, C14E2.5, C14E2.7, C14F11.7, C14H10.3, C15A11.2, C15A11.4, C15B12.1, C15B12.4, C15B12.8, C15B12.9, C15C6.1, C15C7.4, C15C7.6, C15C8.8, C15F1.2, C15F1.5, C15F1.8, C15H11.1, C15H11.10, C15H11.11, C15H11.13,
C15H9.11, C15H9.2, C15H9.4, C15H9.5, C16A11.10, C16A11.4, C16A11.5, C16A3.5, C16B8.2, C16B8.4, C16C10.9, C16C2.4, C16C4.1, C16C8.11, C16C8.12, C16C8.14, C16C8.19, C16C8.20, C16C8.21, C16C8.7, C16C8.8, C16D2.3, C16D6.3, C16D9.3, C16D9.6,
C16D9.8, C16D9.9, C16E9.1, C16E9.2, C16H3.3, C17B7.12, C17B7.4, C17B7.5, C17B7.8, C17C3.1, C17C3.11, C17C3.13, C17C3.15, C17C3.2, C17C3.24, C17C3.6, C17D12.9, C17E4.10, C17E4.19, C17E7.12, C17E7.13, C17E7.9, C17F3.1, C17F3.3, C17F4.11,
C17F4.12, C17F4.7, C17F4.8, C17G1.14, C17G1.2, C17G1.5, C17G10.1, C17G10.3, C17G10.6, C17H1.2, C17H11.1, C17H11.5, C17H11.6, C17H12.11, C17H12.12, C17H12.8, C18A11.3, C18A11.4, C18A11.6, C18A3.10, C18A3.11, C18A3.7, C18B12.4, C18B2.3, C18B2.5,
C18C4.5, C18D11.1, C18D11.10, C18D11.3, C18D11.6, C18D11.7, C18D4.6, C18E3.1, C18E9.5, C18G1.1, C18G1.8, C18H2.2, C18H2.3, C18H7.1, C18H7.10, C18H7.11, C18H7.12, C18H7.14, C18H7.5, C18H7.6, C18H7.7, C18H9.5, C23F12.3, C23G10.1, C23G10.10,
C23G10.2, C23H3.9, C23H4.6, C23H4.8, C23H5.15, C23H5.8, C24A11.1, C24A11.5, C24A3.2, C24A3.4, C24A3.9, C24A8.5, C24A8.6, C24B5.4, C24B9.3, C24D10.2, C24D10.4, C24D10.5, C24D10.6, C24H10.2, C24H11.5, C24H12.1, C24H12.10, C24H12.11, C24H12.12,
C24H12.2, C24H12.4, C24H12.7, C24H12.8, C25A1.1, C25A1.16, C25A11.1, C25B8.8, C25D7.10, C25D7.5, C25E10.11, C25E10.12, C25E10.13, C25E10.16, C25E10.4, C25E10.5, C25F6.6, C25F6.8, C25F9.10, C25F9.11, C25F9.12, C25F9.13, C25F9.14, C25F9.15, C25F9.2,
C25F9.4, C25F9.5, C25F9.8, C25G4.2, C25G4.3, C25G4.7, C25G4.8, C25G6.3, C25H3.7, C26B2.8, C26B9.1, C26B9.2, C26B9.3, C26B9.5, C26B9.6, C26C6.9, C26D10.4, C26D10.7, C26E1.1, C26E1.2, C26E6.12, C26F1.3, C26G2.2, C26H9A.3, C27A12.4,
C27A2.12, C27A2.8, C27A7.5, C27A7.9, C27B7.2, C27B7.9, C27C7.5, C27D6.1, C27D6.11, C27D6.3, C27D8.1, C27D9.2, C27F2.6, C27F2.9, C27H5.2, C27H6.8, C28A5.1, C28A5.2, C28C12.1, C28D4.4, C28D4.8, C28G1.10, C28G1.2, C28G1.6, C28H8.3,
C28H8.5, C28H8.7, C29A12.6, C29E4.13, C29E4.15, C29F3.7, C29F4.3, C29F7.10, C29F7.2, C29F7.3, C29F9.12, C29F9.5, C29F9.8, C29F9.9, C29G2.3, C29G2.6, C29H12.2, C30A5.16, C30B5.2, C30E1.2, C30E1.3, C30E1.4, C30E1.6, C30E1.7, C30E1.8,
C30F12.2, C30F12.4, C30F12.5, C30F8.3, C30G12.1, C30G12.3, C30G12.6, C30G4.2, C30G4.5, C30G7.3, C30G7.4, C30G7.5, C30H6.9, C31B8.12, C31B8.16, C31B8.2, C31B8.9, C31C9.6, C31C9.7, C31G12.1, C31G12.3, C31H1.2, C31H2.14, C31H2.3, C31H2.4,
C31H5.1, C31H5.4, C31H5.5, C32B5.6, C32D5.10, C32D5.11, C32D5.4, C32D5.8, C32E12.1, C32E12.4, C32E8.12, C32E8.4, C32E8.9, C32F10.4, C32H11.11, C32H11.3, C33A11.2, C33A12.19, C33B4.2, C33C12.1, C33C12.12, C33D3.3, C33D3.4, C33D9.10, C33D9.3,
C33D9.6, C33E10.10, C33E10.5, C33F10.1, C33F10.11, C33F10.12, C33F10.4, C33F10.8, C33G3.6, C33G8.13, C33H5.1, C33H5.13, C34B2.11, C34B2.3, C34B2.4, C34B2.9, C34B4.2, C34B4.3, C34C12.1, C34C12.6, C34C12.7, C34C12.8, C34C12.9, C34C6.10, C34C6.3,
C34C6.9, C34D10.1, C34D4.10, C34D4.2, C34D4.3, C34D4.4, C34E10.10, C34E11.2, C34E11.4, C34E11.7, C34E7.3, C34F11.1, C34F11.2, C34F6.1, C34F6.11, C34F6.7, C34H4.1, C34H4.2, C35A11.2, C35A11.4, C35A5.3, C35A5.4, C35B1.2, C35B1.8, C35B1.9,
C35B8.3, C35C5.10, C35C5.9, C35D10.1, C35D10.12, C35D10.3, C35D10.7, C35D6.4, C35E7.2, C35E7.3, C35E7.4, C35E7.5, C36A4.4, C36B1.14, C36B1.6, C36B1.9, C36B7.1, C36B7.4, C36B7.5, C36B7.8, C36C5.14, C36C5.15, C36C9.5, C36E6.2, C36E6.8,
C36E8.4, C36F7.5, C36H8.1, C37A2.8, C37A5.3, C37A5.5, C37A5.6, C37A5.7, C37C3.10, C37C3.11, C37C3.9, C37E2.3, C37H5.14, C37H5.5, C38C10.3, C38C3.3, C38C3.4, C38C3.7, C38C3.8, C38C6.3, C38C6.5, C38D9.13, C38D9.8, C38H2.3, C39B10.1,
C39B10.4, C39B10.7, C39B5.10, C39B5.14, C39B5.5, C39B5.6, C39D10.1, C39D10.11, C39D10.5, C39D10.8, C39E9.12, C39E9.7, C39E9.8, C39F7.1, C39F7.5, C40A11.2, C40A11.3, C40A11.6, C40A11.7, C40A11.8, C40C9.4, C40H1.2, C40H1.9, C40H5.2, C40H5.7,
C41C4.9, C41D11.10, C41D11.9, C41D7.1, C41G11.1, C41G6.16, C41G7.15, C41G7.7, C41H7.2, C41H7.9, C42C1.12, C42C1.9, C42D4.13, C42D8.1, C43C3.4, C43D7.4, C43D7.8, C43E11.12, C43E11.5, C43E11.9, C43F9.11, C43F9.5, C43H6.4, C44B11.1, C44B12.6,
C44B7.11, C44B7.5, C44B9.2, C44B9.3, C44C1.1, C44C10.10, C44C10.15, C44C10.3, C44C10.9, C44E12.1, C44E4.5, C44F1.1, C44H9.6, C45B11.5, C45B11.8, C45B11.9, C45B2.3, C45B2.6, C45B2.8, C45E1.5, C45G3.4, C45G9.4, C45G9.6, C45G9.8, C45H4.13,
C45H4.14, C45H4.18, C46A5.4, C46A5.6, C46C11.4, C46C2.2, C46C2.3, C46C2.5, C46E10.2, C46E10.8, C46E10.9, C46F11.4, C46F11.5, C46F4.3, C46G7.1, C46G7.2, C46H11.10, C46H11.2, C46H11.3, C46H11.6, C46H11.7, C46H3.1, C46H3.2, C46H3.3, C47A10.12,
C47A4.5, C47B2.9, C47C12.2, C47D12.4, C47D12.5, C47E12.10, C47E12.12, C47E12.13, C47E12.2, C47E12.9, C47E8.1, C47E8.11, C47E8.4, C47F8.1, C47F8.5, C47F8.6, C47G2.3, C47G2.8, C48B4.10, C48B4.11, C48B4.12, C48B4.13, C48B4.3, C48B4.9, C48B6.10,
C48B6.2, C48B6.4, C48B6.9, C48D5.3, C48E7.7, C49A1.10, C49A9.1, C49A9.10, C49A9.2, C49A9.3, C49A9.4, C49A9.5, C49A9.9, C49C3.10, C49C3.11, C49C3.15, C49C3.20, C49C3.6, C49C3.7, C49C3.8, C49C8.2, C49C8.3, C49C8.6, C49D10.7, C49F5.3,
C49F5.6, C49F5.8, C49G7.1, C49H3.12, C49H3.3, C49H3.4, C50B6.1, C50B6.3, C50B6.7, C50B6.9, C50B8.4, C50B8.5, C50B8.6, C50C3.1, C50C3.5, C50D2.1, C50D2.10, C50D2.2, C50D2.6, C50D2.7, C50E10.1, C50E3.13, C50E3.15, C50E3.2, C50E3.5,
C50E3.7, C50E3.9, C50F2.1, C50F2.2, C50F2.7, C50F4.12, C50F4.4, C50F4.8, C50F4.9, C50F7.3, C50F7.5, C50F7.9, C50H2.13, C50H2.4, C50H2.5, C51E3.9, C52A10.3, C52A11.5, C52B11.4, C52B9.10, C52B9.8, C52D10.1, C52D10.3, C52E2.2, C52E2.3,
C52E2.4, C52E2.5, C52G5.2, C52G5.3, C53B4.3, C53B7.2, C53B7.3, C53C11.1, C53C11.2, C53C11.5, C53D5.3, C53D6.10, C53D6.11, C53D6.7, C54A12.3, C54C6.7, C54C8.12, C54C8.3, C54C8.4, C54D1.7, C54D10.10, C54D10.4, C54D10.5, C54D10.9, C54E10.1,
C54E10.11, C54E10.8, C54E4.5, C54F6.16, C54F6.17, C54F6.18, C54F6.3, C54F6.5, C54F6.6, C54G10.1, C54G4.4, C54G4.5, C54G4.7, C54G6.2, C54H2.4, C55A1.1, C55A1.11, C55A1.15, C55A1.4, C55A1.6, C55A1.7, C55A6.11, C55A6.12, C55A6.3, C55A6.7,
C55B6.4, C55B7.11, C55B7.3, C55C2.3, C55C2.4, C55C3.1, C55C3.2, C55C3.4, C55C3.7, C55C3.8, C56A3.4, C56C10.11, C56C10.6, C56C10.7, C56E6.4, C56E6.7, C56E6.9, C56G2.4, cacn-1, cah-1, cah-2, cah-5, cal-2, cal-4, cal-6,
cal-7, cal-8, calf-1, calu-1, cam-1, camt-1, cand-1, car-1, cars-1, cas-1, cas-2, casc-3, casy-1, cat-1, cat-2, cat-4, catp-8, cav-2, cbd-1, cblc-1, cbp-1, cbp-2, cbp-3, cbs-1, CC8.2,
CC8.3, cca-1, ccch-2, ccch-3, ccd-5, ccdc-149, ccdc-47, ccdc-55, ccep-135, ccep-290, ccep-97, ccf-1, ccg-1, cchl-1, ccm-2, ccnk-1, ccpp-1, cct-1, cct-2, cct-3, cct-6, cct-7, ccz-1, CD4.11, CD4.5,
cdc-25.1, cdc-25.4, cdc-37, cdc-42, cdc-48.1, cdc-50.B, cdc-5L, cdc-6, cdc-7, cdd-1, cdf-2, cdh-1, cdh-10, cdh-12, cdh-3, cdh-4, cdh-7, cdh-9, cdk-1, cdk-11.1, cdk-11.2, cdk-12, cdk-14, cdk-4, cdk-5,
cdk-7, cdk-9, cdka-1, cdkl-1, cdo-1, cdr-1, cdr-2, cdr-4, cdr-6, cdt-1, CE7X_3.1, CE7X_3.2, cebp-2, cec-1, cec-2, ced-11, ced-12, ced-13, ced-2, ced-3, ced-4, ced-7, ced-8, cee-1, ceeh-1,
ceh-10, ceh-100, ceh-13, ceh-14, ceh-16, ceh-17, ceh-2, ceh-22, ceh-23, ceh-24, ceh-28, ceh-30, ceh-31, ceh-33, ceh-34, ceh-37, ceh-39, ceh-40, ceh-41, ceh-43, ceh-48, ceh-51, ceh-54, ceh-58, ceh-60,
ceh-63, ceh-75, ceh-76, ceh-79, ceh-8, ceh-81, ceh-82, ceh-91, cep-1, cepr-104.1, cepr-104.2, cepr-104.3, cept-1, cept-2, cerk-1, cert-1, cest-1.2, cest-13, cest-15, cest-16, cest-2.1, cest-2.2, cest-24, cest-25, cest-26,
cest-28, cest-3, cest-31, cest-32, cest-33, cest-35.2, cest-5.2, cest-6, cest-8, cest-9.1, cest-9.2, cex-1, cex-2, cey-1, cey-2, cey-4, cfap-36, cfh-1, cfi-1, cfim-1, cfim-2, cfp-1, cgef-1, cgh-1, cgp-1,
cgr-1, cgt-1, cgt-2, cgt-3, cha-1, chaf-1, chaf-2, chca-1, chch-3, che-10, che-11, che-13, che-14, che-2, che-3, che-7, chhy-1, chil-1, chil-10, chil-11, chil-12, chil-13, chil-14, chil-15, chil-16,
chil-18, chil-2, chil-21, chil-23, chil-25, chil-26, chil-27, chil-5, chil-7, chil-8, chk-1, chk-2, chkr-2, chl-1, chmp-7, chn-1, cho-1, chp-1, chpf-2, chst-1, cht-5, chtb-2, chtb-3, chtl-1, chts-1,
chup-1, chw-1, ciao-1, ciao-2B, cids-1, cids-2, cif-1, cil-7, cit-1.1, citk-1, citk-2, ckb-1, cki-1, ckk-1, ckr-2, cks-1, cku-70, cla-1, clc-1, clc-11, clc-12, clc-14, clc-17, clc-18, clc-19,
clc-2, clc-20, clc-21, clc-23, clc-25, clc-26, clc-27, clc-28, clc-30, clc-31, clc-33, clc-4, clc-6, clc-7, clc-9, cld-1, cld-9, cle-1, clec-10, clec-100, clec-101, clec-102, clec-103, clec-104, clec-105,
clec-106, clec-107, clec-108, clec-109, clec-11, clec-111, clec-114, clec-118, clec-12, clec-125, clec-127, clec-128, clec-129, clec-13, clec-130, clec-131, clec-132, clec-133, clec-136, clec-139, clec-143, clec-144, clec-147, clec-149, clec-15,
clec-151, clec-156, clec-157, clec-160, clec-161, clec-163, clec-164, clec-165, clec-166, clec-169, clec-17, clec-170, clec-171, clec-172, clec-173, clec-174, clec-175, clec-176, clec-178, clec-180, clec-181, clec-184, clec-186, clec-187, clec-188,
clec-19, clec-190, clec-191, clec-193, clec-194, clec-195, clec-196, clec-197, clec-198, clec-199, clec-2, clec-20, clec-202, clec-204, clec-207, clec-208, clec-209, clec-21, clec-210, clec-211, clec-213, clec-214, clec-219, clec-223, clec-224,
clec-225, clec-226, clec-229, clec-230, clec-231, clec-232, clec-234, clec-239, clec-240, clec-241, clec-242, clec-243, clec-244, clec-25, clec-250, clec-253, clec-256, clec-258, clec-260, clec-261, clec-262, clec-263, clec-264, clec-265, clec-27,
clec-28, clec-29, clec-3, clec-31, clec-34, clec-35, clec-36, clec-38, clec-39, clec-4, clec-40, clec-42, clec-43, clec-44, clec-47, clec-50, clec-51, clec-53, clec-54, clec-55, clec-56, clec-58, clec-59, clec-61, clec-64,
clec-65, clec-66, clec-68, clec-7, clec-71, clec-72, clec-74, clec-75, clec-76, clec-77, clec-78, clec-79, clec-83, clec-87, clec-88, clec-9, clec-92, clec-95, clec-96, clec-97, clec-99, clh-2, clh-3, clh-5, clh-6,
clhm-1, clik-2, clik-3, clk-1, cln-3.1, cln-3.3, clp-1, clp-10, clp-2, clp-3, clp-4, clp-7, clp-8, clp-9, clpf-1, clpr-1, clpr-3, clpr-4, cls-1, cls-2, cls-3, clsp-1, clu-1, clx-1, cmtr-2,
cnc-1, cnc-10, cnc-11, cnc-4, cnc-6, cnc-9, cnd-1, cng-2, cng-3, cni-1, cnk-1, cnnm-1, cnp-3, cnt-1, cnx-1, coa-3, coa-5, coa-6, cog-1, cogc-1, cogc-3, cogc-4, cogc-8, coh-1, col-104,
col-105, col-106, col-108, col-110, col-113, col-114, col-115, col-116, col-118, col-121, col-122, col-124, col-125, col-126, col-127, col-129, col-13, col-135, col-138, col-14, col-141, col-142, col-143, col-145, col-146,
col-147, col-148, col-149, col-154, col-155, col-156, col-157, col-158, col-163, col-164, col-165, col-169, col-17, col-170, col-171, col-173, col-176, col-177, col-178, col-179, col-180, col-181, col-183, col-184, col-187,
col-20, col-33, col-34, col-35, col-38, col-39, col-40, col-41, col-44, col-46, col-47, col-48, col-52, col-54, col-55, col-60, col-61, col-62, col-63, col-64, col-72, col-75, col-76, col-77, col-78,
col-8, col-80, col-81, col-87, col-88, col-9, col-91, col-92, col-96, col-97, col-99, com-1, comp-1, comt-3, comt-4, cope-1, copg-1, copz-1, coq-1, coq-2, coq-3, coq-4, coq-6, coq-8, cor-1,
cox-10, cox-14, cox-15, cox-18, cox-19, cox-4, cox-6C, cpar-1, cpb-2, cpb-3, cpd-2, cpf-1, cpf-2, cpg-1, cpg-18, cpg-20, cpg-23, cpg-24, cpg-4, cpg-8, cpi-1, cpi-2, cpl-1, cpna-3, cpr-3,
cpsf-1, cpsf-2, cpsf-3, cpt-1, cpt-3, cpt-5, cpt-6, cpx-2, cra-1, crb-1, crb-3, cri-2, crld-1, crls-1, crmb-1, crn-2, crn-3, crn-4, crn-6, crt-1, csa-1, csb-1, csc-1, csn-1, csn-5,
csnk-1, csq-1, cst-2, ctbp-1, ctf-18, ctf-4, ctg-1, cth-1, cth-2, ctl-1, ctl-2, ctl-3, ctn-1, ctnb-1, ctns-1, ctps-1, ctr-9, cts-1, ctsa-3.1, ctsa-4.1, cubn-1, cul-1, cul-3, cul-4, cul-6,
cup-15, cup-2, cup-4, cus-2, cut-2, cut-4, cut-5, cut-6, cuti-1, cutl-1, cutl-12, cutl-14, cutl-16, cutl-17, cutl-18, cutl-2, cutl-20, cutl-22, cutl-24, cutl-25, cutl-26, cutl-27, cutl-28, cutl-29, cutl-3,
cutl-4, cutl-5, cutl-7, cutl-8, cwf-19L1, cwf-19L2, cwn-1, cwp-4, cwp-5, cya-1, cya-2, cyb-2.1, cyb-2.2, cyb-3, cyc-2.1, cyd-1, cyh-1, cyk-1, cyk-3, cyk-4, cylc-1, cylc-2, cyn-10, cyn-13, cyn-17,
cyn-3, cyn-4, cyn-5, cyn-8, cyn-9, cyp-13A1, cyp-13A11, cyp-13A12, cyp-13A3, cyp-13A4, cyp-13B1, cyp-13B2, cyp-14A1, cyp-14A3, cyp-14A4, cyp-14A5, cyp-25A2, cyp-25A3, cyp-25A4, cyp-25A5, cyp-25A6, cyp-29A4, cyp-31A2, cyp-31A3, cyp-31A5,
cyp-33A1, cyp-33C1, cyp-33C11, cyp-33C2, cyp-33C5, cyp-33C8, cyp-33C9, cyp-33D1, cyp-33E2, cyp-33E3, cyp-34A2, cyp-34A6, cyp-34A9, cyp-35A1, cyp-35A3, cyp-35A4, cyp-35B3, cyp-35D1, cyp-36A1, cyp-42A1, cyp-43A1, cyp-44A1, cysl-1, cysl-2, cysl-3,
cytb-5.1, cytb-5.2, cyts-1, D1005.2, D1005.4, D1005.5, D1005.6, D1007.15, D1007.3, D1007.4, D1014.4, D1022.5, D1022.9, D1025.1, D1044.1, D1044.4, D1044.5, D1044.7, D1046.16, D1046.2, D1046.4, D1053.4, D1054.1, D1054.18, D1054.19,
D1054.3, D1054.5, D1054.8, D1079.1, D1081.4, D1081.5, D1081.6, D1086.12, D1086.18, D1086.3, D1086.5, D1086.7, D1086.8, D1086.9, D2007.1, D2007.2, D2007.3, D2021.4, D2023.1, D2024.4, D2024.5, D2030.11, D2030.2, D2030.3, D2030.7,
D2030.8, D2045.5, D2045.9, D2062.13, D2062.5, D2063.1, D2092.10, D2096.10, D2096.12, D2096.5, D2096.6, D2096.7, daao-1, dab-1, dac-1, dad-1, daf-1, daf-12, daf-15, daf-16, daf-2, daf-31, daf-36, daf-37, daf-38,
daf-4, daf-5, daf-9, damt-1, dao-3, dao-5, dao-6, dap-3, dapk-1, dars-2, dbd-10, dbd-14, dbd-15, dbd-17, dbd-19, dbd-2, dbd-3, dbd-4, dbd-9, dbr-1, dbt-1, DC2.5, dcaf-13, dcap-1, dcn-1,
dct-1, dct-12, dct-15, dct-16, dct-17, dct-18, dct-6, ddb-1, ddl-1, ddn-1, ddn-2, ddn-3, ddo-1, ddo-2, ddp-1, ddr-2, ddx-27, ddx-52, dec-7, decr-1.1, deg-3, del-1, del-10, del-2, del-5,
del-6, del-8, delm-1, delm-2, denn-4, depd-5, deps-1, des-2, dex-1, dgat-2, dgk-3, dgn-1, dgn-2, dgn-3, dgs-1, dgtr-1, DH11.2, DH11.5, dhc-1, dhc-3, dhcr-24, dhfr-1, dhhc-11, dhhc-12, dhhc-14,
dhhc-3, dhhc-4, dhhc-6, dhhc-7, dhhc-8, dhhc-9, dhod-1, dhp-1, dhp-2, dhps-1, dhrs-4, dhs-1, dhs-12, dhs-13, dhs-14, dhs-17, dhs-19, dhs-2, dhs-21, dhs-23, dhs-26, dhs-27, dhs-28, dhs-29, dhs-3,
dhs-30, dhs-31, dhs-5, dhs-6, dhs-7, dhsl-4, dib-1, dif-1, dig-1, dip-2, disl-2, djr-1.1, djr-1.2, dkc-1, dkf-2, dlat-1, dlc-2, dlc-3, dlgr-1, dlhd-1, dli-1, dlk-1, dlst-1, dma-1, dmd-10,
dmd-3, dmd-5, dmd-9, dmsr-1, dmsr-10, dmsr-15, dmsr-16, dmsr-2, dmsr-3, dmsr-6, dmsr-7, dmsr-9, dnbp-1, dnc-4, dnc-6, dnj-10, dnj-11, dnj-13, dnj-14, dnj-15, dnj-17, dnj-18, dnj-20, dnj-21, dnj-22,
dnj-23, dnj-25, dnj-26, dnj-27, dnj-28, dnj-29, dnj-30, dnj-5, dnj-7, dnj-8, dnj-9, dnpp-1, dnsn-1, dock-11, dod-17, dod-19, dod-20, dod-21, dod-22, dod-3, dohh-1, dop-1, dop-3, dop-4, dop-5,
dop-6, dos-1, dos-2, dos-3, dot-1.1, dot-1.4, dot-1.5, doxa-1, dpf-2, dpf-5, dpf-6, dpf-7, dpff-1, dph-3, dph-5, dph-7, dpl-1, dpm-1, dpm-3, dpr-1, dpt-1, dpy-1, dpy-10, dpy-13, dpy-17,
dpy-2, dpy-20, dpy-22, dpy-26, dpy-27, dpy-3, dpy-5, dpy-7, drap-1, drd-1, drd-10, drd-5, drd-50, dre-1, drh-1, drh-3, drn-1, dro-1, droe-8, drp-1, drr-1, drsh-1, dsb-1, dsbn-1, dsc-1,
dsc-4, dsl-1, dsl-2, dsl-3, dsl-4, dsl-5, dsl-7, dss-1, duo-2, duo-3, dur-1, dus-2, dut-1, dve-1, dxbp-1, DY3.8, dyb-1, dyc-1, dyci-1, dyf-11, dyf-17, dyf-19, dyf-3, dyf-4, dyf-7,
dylt-2, dys-1, E01G4.5, E01G4.6, E02A10.3, E02A10.5, E02C12.10, E02C12.12, E02C12.6, E02C12.8, E02D9.1, E02H1.1, E02H1.5, E02H1.6, E02H4.2, E02H4.7, E02H4.8, E02H9.2, E02H9.3, E02H9.6, E03G2.1, E03H12.4, E03H12.5, E03H12.7, E03H12.9,
E03H4.11, E03H4.2, E03H4.4, E04A4.3, E04D5.4, E04F6.10, E04F6.12, E04F6.15, E04F6.4, E04F6.6, E04F6.8, eak-4, eakr-1, eakr-2, eakr-3, ears-1, ears-2, eat-2, eat-20, eat-3, ebax-1, ebp-2, ech-1.1, ech-1.2, ech-3,
ech-5, ech-6, ech-8, ect-2, edg-1, EEED8.12, EEED8.13, EEED8.15, EEED8.2, eef-1A.1, eef-1B.1, eef-1B.2, eef-1G, eel-1, eelo-2, efhc-1, efhd-1, efk-1, efn-4, eftu-2, egal-1, EGAP1.1, EGAP2.1, EGAP5.1, EGAP9.3,
EGAP9.4, egas-4, egc-3, egg-1, egl-13, egl-15, egl-17, egl-18, egl-20, egl-23, egl-26, egl-3, egl-30, egl-36, egl-43, egl-44, egl-46, egl-47, egl-6, egl-9, egli-1, ego-1, ego-2, egrh-1, egrh-2,
egrh-3, ehn-3, eif-2alpha, eif-2Balpha, eif-2Bdelta, eif-2Bepsilon, eif-2Bgamma, eif-2D, eif-2gamma, eif-3.C, eif-3.F, eif-3.G, eif-3.I, eif-3.J, eif-3.K, eif-4A3, eif-6, eipr-1, ekl-1, ekl-4, ekl-6, elac-2, elb-1, elf-1, ell-1,
elli-1, elmd-1, elo-1, elo-2, elo-3, elo-6, elo-8, elo-9, elof-1, elp-1, elpc-3, elpc-4, elt-2, elt-4, elt-6, elt-7, emb-27, emb-30, emb-4, emb-5, emb-8, emc-1, emc-2, emc-3, emc-5,
emc-6, eme-1, emr-1, emre-1, end-3, endu-1, endu-2, enee-1, eng-1, enpp-1, enri-1, enri-2, ensa-1, ensh-1, ent-1, ent-2, ent-3, ent-6, ent-7, enu-3.1, enu-3.2, enu-3.3, enu-3.4, enu-3.5, enu-3.6,
eol-1, epac-1, epg-2, epg-3, epg-8, epg-9, epi-1, epic-1, epic-2, epic-3, epn-1, eps-8, era-1, erd-2.2, erfa-1, erfa-3, erg-28, ergi-2, ergo-1, erh-2, eri-1, eri-6, eri-9, erl-1, erm-1,
erp-44.2, erp-44.3, esyt-2, etc-1, etfa-1, etfr-1, ethe-1, ets-10, ets-4, ets-7, eva-1, evl-14, evl-18, evl-20, exc-1, exc-12, exc-14, exh-1, exo-3, exoc-8, exos-1, exos-2, exos-3, exos-4.2, exos-8,
exos-9, exp-1, exp-2, E_BE45912.2, F01D5.6, F01D5.8, F01F1.14, F01F1.15, F01F1.2, F01G10.4, F01G10.5, F01G10.6, F01G10.9, F01G12.18, F02A9.7, F02C12.2, F02C9.1, F02C9.2, F02D8.1, F02D8.4, F02E11.4, F02E8.4, F02E9.1, F02E9.10, F02E9.5,
F02E9.7, F02H6.3, F02H6.6, F02H6.71, F07A11.1, F07A11.4, F07A11.5, F07B10.7, F07C3.16, F07C3.9, F07C4.10, F07C4.11, F07C4.6, F07C6.2, F07C6.3, F07C6.6, F07D3.3, F07E5.12, F07E5.4, F07E5.5, F07E5.7, F07E5.8, F07E5.9, F07F6.2, F07F6.8,
F07G11.1, F07G11.2, F07G6.2, F07G6.5, F07G6.8, F07G6.9, F07H5.10, F07H5.13, F08A7.1, F08A8.5, F08A8.8, F08B12.4, F08C6.5, F08D12.4, F08F1.3, F08F1.4, F08F1.9, F08F8.7, F08F8.9, F08G12.11, F08G12.3, F08G2.4, F08G2.5, F08G2.8, F09A5.2,
F09A5.3, F09B12.3, F09B12.5, F09B12.7, F09B9.4, F09C12.2, F09C12.8, F09C6.10, F09C6.11, F09C6.12, F09C6.13, F09C6.16, F09C8.2, F09D12.2, F09E10.1, F09E10.5, F09E10.7, F09E5.11, F09E5.12, F09E5.3, F09F9.1, F09F9.3, F09G2.1, F09G2.2, F09G2.8

Transcription factor: mab-3 (Protein male abnormal 3)
